Organism: Homo sapiens
Source: ChEA3, ARCHS4 co-expression library
Content: the 300 genes whose expression follows the factor's most closely across public RNA-seq samples

Co-expressed genes (300):
LRRC74BNL, LHCGR, ALKAL2, ACSM3, STAR, UBE2D3P3, WDR1, RFX6, SKP1, MORF4L1, MYH9, BEX4, SRP9, SZRD1, CPE, PON2, PPP6R1, MSN, CDC42P4, NACC1, KATNBL1, ATXN7L3, TLN1, TTC3, UPF1,
ZNF135, GATAD2A, SCG5, PAX6, MTA2, WSB1, U2AF2, BEX1, RAB35, SCG3, LASP1, HNRNPL, TRBV23OR9-2, GCG, ISY1-RAB43, SPAG16, THUMPD1, GSTA4, SLC30A8, MORF4L2, TSPAN3, APH1A, PAM, SEPTIN9, GNAI2,
MBOAT4, OGFR, TRIM28, DNM2, FXYD6, FLII, TMEM263, FLNA, TSPYL1, MYO9B, HNRNPUL1, RAB5C, LAMP1, PRKCSH, CSNK1G2, SLC25A6P2, PKM, RAPGEF1, SART1, TMEM14A, ARHGDIA, NELFB, SUOX, GNB1, RPS20P14,
NIBAN2, TPM4, TUSC3, MOGS, MGAT4B, ZC3H7B, PPP1R18, SUPT6H, PPP1R9A, TKT, RPS6KA4, RO60, CAPN1, NDUFA5, KLF16, BEX2, PFN2, EIF4G1, RCC2, PRPS2, MVP, SBNO2, SCGN, MAP7D1, SLC25A26,
HMGN3, CDC42BPA, UBE2Z, BAX, CHMP4B, ABCC1, ELF4, N4BP2L2, ZNF606, VASP, SCG2, IRAK1, RAB18, PNPLA6, CTDNEP1, SCOC, PLCB3, BAG6, TTR, PYURF, SMIM11B, HDGF, ZYX, MINK1, CHGB,
CSK, LMNB2, YKT6, PCNX3, TMEM209, ZNF598, CAPNS1, CENPB, SGCE, TUBGCP5, PPP1R9B, CHPF2, LRRC59, CARM1, GRK2, IMMP1L, NOP9, TRAF7, STRN4, PMM1, CNOT7, ACTN1, TMED4, MLLT11, MCOLN3,
FBRS, EPM2AIP1, MMP23A, KDM5C, ERF, MGAT1, REXO1, NOL4, SH3BP5L, MAN2B1, TRIM25, CSNK1A1, ZKSCAN1, ARHGEF2, TGFB1, SBF1, PLEKHM2, ISL1, HNRNPAB, HIBCH, CALM2, TAGLN2, FAM171B, PKN1, SCAF1,
SF3A1, ZDHHC5, BLTP2, B4GALT5, HIGD1A, RAB1A, SEC22B, INTS1, ACTN4, PACSIN2, MARCHF6, SEC61A2, DAZAP1, DNAJC5, SSBP2, SDF4, SH3BP1, EPB41L5, GNB2, DCAF15, CIC, EEF2, RANGAP1, SLC16A3, PCSK2,
CBR4, PRRC2A, FBXL19, DLST, UBE2V2, PES1, BCL9L, JKAMP, ZMIZ2, ARF3, EEF1D, YWHAQ, INF2, ZBTB7B, ZNF787, AKT1, ANKRD10, INPPL1, GANAB, DDHD2, MYO6, CDH10, SYNJ2BP, ARFGEF3, KIR3DX1,
STAT6, CADM1, SKI, PEMT, RGPD5, ESD, LRP10, ERGIC1, ECI2, CACNB2, PRPF19, MTMR7, RPS9, YBX1, PXN, UBTF, CDC42BPB, PRR12, GOLM2, PIGP, ANAPC13, TAP2, TNIP1, SYMPK, TRIP12,
MAPKAPK2, ELAPOR1, ENPP2, ARAP1, HNRNPUL2-BSCL2, CALR, PBX2, MAGEH1, PFN1, MAPK10, ANXA11, ARMCX4, ARPC1B, RPL28, WDR82, SRSF6, SF1, TMEM59, TMEM128, GAD1, CYBA, GRK6, CAPN15, CTDP1, TPD52L2,
TM4SF4, TMEM259, NUCB1, IQGAP1, KPNB1, UFSP2, DTNA, ACTR2, CNN2, GAD2, FAM120A, IGF2R, ERO1B, MAP3K11, ABHD17A, ESYT2, EHBP1L1, CLUH, DNAJC12, EHD1, MAZ, PPA2, MAP2K2, TSTD3P, FOSL2

Transcription factor: MTERF2 (mitochondrial transcription termination factor 2)
